# sleep disorder

Organism: Homo sapiens
Source: Harmonizome dataset DISEASES Experimental Gene-Disease Association Evidence Scores
Set type: disease
Association: gene-disease associations by integrating evidence from experimental studies
Measurement: genetic association by data aggregation from genome-wide association and other genetic association studies

A disease of mental health that involves disruption of sleep patterns. (Human Disease Ontology, DOID_535)

Genes (14):
TRAC, HLA-DQA2, GRM3, CHKB, OPN3, KMO, DENND1B, C1orf53, BTRC, TMEM182, OR6C3, CDH13, PBX3, CDH6
